GO term: tRNA decay
Species: Sus scrofa
Database: Gene Ontology annotations
Description: The chemical reactions and pathways resulting in the breakdown of tRNA, transfer RNA, a class of relatively small RNA molecules responsible for mediating the insertion of amino acids into the sequence of nascent polypeptide chains during protein synthesis.
Identifier: GO:0016078
Synonyms: tRNA breakdown; tRNA catabolic process; tRNA catabolism; tRNA degradation
Parent terms: is a tRNA metabolic process; is a RNA catabolic process
Child terms with annotated genes: tRNA surveillance (7)
Aspect: biological process
Evidence codes: IEA electronic annotation

Genes annotated directly (1):
- POP1 (POP1 homolog, ribonuclease P/MRP subunit): involved in, IEA

Further genes annotated to more specific terms (7):
- EXOSC8 (exosome component 8)
- TRNT1 (tRNA nucleotidyl transferase 1)
- EXOSC9 (exosome component 9)
- EXOSC2 (exosome component 2)
- EXOSC3 (exosome component 3)
- ZCCHC7 (zinc finger CCHC-type containing 7)
- EXOSC7 (exosome component 7)
